Organism: Homo sapiens
Source: Harmonizome dataset TISSUES Curated Tissue Protein Expression Evidence Scores
Set type: tissue
Association: protein-tissue associations by integrating evidence from manual literature curation
Measurement: association by literature curation

Genes (1107):
AAGAB, AARSD1, ABCA11P, ABCB8, ABCG2, ABCG4, ABHD13, ABLIM2, ABR, ABTB3, ACAP3, ACAT2, ACHE, ACLY, ACOT7, ACP1, ACSF2, ACTR3B, ACVR2A, ADAR, ADCY2, ADCYAP1R1, ADD1, ADGRA2, ADGRV1,
ADH4, ADIPOR2, ADORA1, ADORA2A, ADRA1A, ADRA1D, AFDN, AFTPH, AGBL4, AGPAT5, AGTPBP1, AHCYL2, AIF1L, AIFM2, AKAP13, AKAP6, AKAP7, ALDH18A1, ALDH1L1, ALDH4A1, ALDH6A1, ALDH7A1, ALPL, AMIGO1, AMZ2,
ANAPC4, ANK3, ANKRD19P, ANKRD28, ANKRD34A, ANKS1B, ANO3, ANXA6, AP3B2, AP3S2, APP, ARAP3, ARB2A, ARFGAP2, ARG2, ARHGAP21, ARHGAP33, ARHGAP36, ARHGEF28, ARHGEF3, ARHGEF7, ARHGEF9, ARID4B, ARL13B, ARL8B,
ARMC6, ARNT2, ARPP19, ARPP21, ASB8, ASIC2, ASPH, ASPHD2, ATG14, ATG2A, ATOH8, ATOSB, ATP10B, ATP13A2, ATP13A4, ATP6V0A1, ATP6V1A, ATP6V1B2, ATP8A2, ATRNL1, ATXN10, ATXN2L, ATXN7L3, B3GALT2, BACC1,
BAIAP3, BBS10, BCAS1, BCKDHB, BCLAF3, BCOR, BCORL1, BEGAIN, BEST1, BLMH, BLTP1, BLTP2, BMP8B, BMPER, BRF1, BRF2, BRINP3, BRSK2, BTBD10, BTBD7, BTD, BTN3A1, BUD13, C14orf132, C1QTNF8,
C1QTNF9, C1QTNF9B, C2CD5, C9orf72, CA10, CACNA1A, CACNA1C, CACNA1E, CACNB1, CACNB4, CADM2, CADM4, CADPS, CALB1, CALD1, CAMKK1, CAMKK2, CAMTA2, CAP2, CAPN15, CAPN5, CAPZA2, CARM1, CARNS1, CASQ2,
CBFA2T2, CBR1, CCAR2, CCDC3, CCDC88A, CCKBR, CCN3, CCNL2, CCNO, CCSER2, CCT2, CD164, CD47, CD55, CD99L2, CDC42, CDC50A, CDH1, CDIP1, CDK18, CDK5R2, CDK5RAP2, CDKL2, CELF6, CEP44,
CES4A, CES5A, CFAP91, CGN, CHD6, CHIC1, CHID1, CHML, CHMP3, CHMP5, CHN1, CHRFAM7A, CHRNA4, CHRNA7, CHRNB2, CINP, CISD3, CKMT1A, CKMT1B, CLCN6, CLDND1, CLIC6, CLK1, CLSTN1, CLTA,
CMKLR2, CMSS1, CMTM8, CNIH4, CNN3, CNNM1, CNNM3, CNOT12, CNR1, CNTN1, COMMD1, COPB1, COPS3, CORO2B, COX4I1, COX7A2, CPE, CPEB4, CPED1, CPNE8, CREBZF, CREG2, CRELD1, CRHBP, CRHR1,
CRHR2, CRTC1, CSAD, CSTPP1, CTNNA1, CTNNA2, CTNNB1, CTXN2, CUL9, CX3CR1, CYCS, CYFIP2, CYP26B1, CYP46A1, CYP7B1, D2HGDH, DAOA, DAPK1, DBNDD1, DCLK1, DCLK2, DDB1, DDI2, DDX17, DDX23,
DDX3X, DDX41, DENND1A, DENND5A, DEPDC4, DGCR6L, DGKH, DHX29, DMAC2L, DMTN, DNAAF5, DNAH6, DNAJA1, DNAJA2, DNAJC24, DNAJC5, DNER, DNM1L, DOP1A, DPF1, DPP10, DPP6, DPYSL5, DRC1, DRC8,
DRD5, DST, DTNA, ECPAS, EEF1A2, EFS, EGLN1, EHD3, EIF2AK1, EIF3F, EIF5A, ELAC2, ELAVL3, ELK1, ELMOD1, ELN, ELOA, ELOVL7, ELP1, ELP3, ELP5, EMC1, EML4, EMX2, ENC1,
ENKUR, ENTPD5, ENTPD6, ENTREP2, ENTREP3, ENY2, EPB41L1, EPHA4, ERBB3, ERCC6L2, ERMP1, ETV4, EVA1C, EXD1, EXD2, EXT2, EXTL2, EYA3, EZH1, F8, FAAP20, FABP3, FAIM2, FAM107B, FAM169A,
FAM171B, FAM20B, FAM234A, FAM234B, FAXDC2, FBXL4, FBXL5, FBXW11, FGD6, FGF12, FICD, FIP1L1, FLI1, FLII, FLRT1, FLYWCH1, FMNL2, FN1, FOLH1, FOXJ3, FOXP2, FRA10AC1, FRAS1, FRMD4A, FRMPD2,
FRMPD4, FRS2, FUT8, FXYD6, FYRD1, FYTTD1, GABARAP, GABARAPL2, GABBR2, GABRA2, GABRG1, GAL3ST4, GALNT17, GALNT2, GALR2, GAPT, GARNL3, GARS1, GCLC, GEM, GEN1, GIN1, GK5, GLRB, GMFB,
GNA12, GNA13, GNE, GNG7, GOLT1B, GON4L, GPBP1, GPI, GPR142, GPR155, GPR17, GPR183, GPR61, GPR85, GPT2, GRAMD2A, GRIA1, GRIA3, GRIK4, GRIK5, GRIN1, GSDME, GSKIP, GSN, GSTK1,
GSTM5, GTF2H1, GTF3C3, GTPBP10, H2BC11, H2BC18, HAAO, HACE1, HADHA, HAX1, HBS1L, HCFC2, HDAC10, HDX, HEATR5B, HECTD2, HERC3, HERC6, HIPK2, HLF, HM13, HMGN3, HMGN4, HOGA1, HOMER1,
HOMER2, HPCA, HPCAL4, HS6ST1, HS6ST2, HS6ST3, HSDL2, HSP90AB1, HSPA13, HSPBP1, HTR2C, HTR3A, HTR4, HTT, HYDIN, ICE1, ID2, ID3, IFI16, IFIT5, IFNGR1, IFRD1, IFT22, IL13RA1, IL34,
IMPA1, ING2, ING5, INPPL1, INTS3, INTU, IPO9, ITGA3, ITGA6, ITIH5, ITM2C, ITPKB, IWS1, JADE1, JAZF1, JMJD1C, KALRN, KCNAB1, KCNAB2, KCNC2, KCNE4, KCNH2, KCNH6, KCNIP4, KCNJ13,
KCNJ4, KCNJ6, KCNK4, KCNN1, KCNN2, KCNQ2, KCNT1, KCTD13, KDM2B, KDSR, KIAA0319L, KIF13B, KIF16B, KIF1A, KIF1C, KIF22, KIF5A, KIF6, KITLG, KIZ, KL, KLC4, KLF10, KLF3, KLHDC1,
KLHL21, KLHL9, KLK11, KLK7, KLK8, L3MBTL2, LARP6, LCP1, LDLR, LDLRAD2, LEF1, LGALS8, LGI3, LHFPL1, LHFPL5, LHFPL6, LHX6, LIMK1, LINGO1, LMBR1, LMCD1, LMO3, LONRF2, LOXL1, LPAR1,
LPCAT1, LPIN1, LRP2BP, LRPPRC, LRRC49, LRRC4B, LRRC4C, LRRC7, LRRC70, LRRN3, LRTM2, LSR, LYPD6, LZTS2, MAD1L1, MAML2, MAMLD1, MAP1LC3A, MAP1S, MAP3K5, MAP7, MAP7D1, MAP9, MAPK10, MAPK9,
MAPRE2, MAT2B, MB21D2, MBD6, MBP, MCF2L, ME3, MECR, MEF2A, MEIS3, MFAP3L, MFSD8, MIB1, MIR3187, MITD1, MKKS, MLANA, MLC1, MMGT1, MOGS, MON2, MOSPD2, MPDZ, MPP1, MPP2,
MPP7, MRAP2, MRAS, MRO, MRPL50, MRTFB, MSL3, MSTO1, MTCH2, MTHFD1, MTMR7, MTMR9, MTNR1A, MTREX, MTRF1, MTURN, MXI1, MYBBP1A, MYBPC1, MYCT1, MYH11, MYLK, MYO16, MYO18A, MYRIP,
N4BP3, NAP1L6P, NAPB, NARS1, NCEH1, NCOA7, NDNF, NDOR1, NDRG2, NDRG4, NDUFAF4, NDUFS1, NDUFS3, NEGR1, NEIL2, NEK4, NEK6, NELL1, NELL2, NEMP1, NEUROD6, NFASC, NFIB, NFKB1, NIM1K,
NIPA1, NISCH, NKPD1, NLK, NMRK1, NOG, NOL9, NOS3, NOVA1, NPAT, NPNT, NPTX1, NPY2R, NPY5R, NQO1, NR1D2, NRCAM, NRG1, NRIP2, NSD2, NSG2, NT5C2, NT5DC1, NT5M, NTM,
NTRK2, NUAK1, NUDT12, NUDT3, NUP153, NUP93, NWD1, NXPE3, OLA1, OLFM3, OLIG2, OPALIN, OPCML, OR7A5, ORC4, OSBPL8, OTUD5, OTUD6B, P2RY13, P4HTM, PACS2, PACSIN1, PAFAH1B1, PAK6, PALM2AKAP2,
PAPLN, PAQR6, PARG, PARP3, PARP9, PARS2, PCDH10, PCDH17, PCDH19, PCDH20, PCDH9, PCNX4, PCP4, PCSK2, PCYT1B, PDE2A, PDE4B, PDE4DIP, PDE6B, PDE8A, PDE8B, PDIA6, PDP1, PDPR, PDYN,
PEG3, PELI3, PEX5L, PGPEP1, PHACTR1, PHACTR3, PHC3, PHF14, PHF2, PHF24, PHIP, PHKA2, PHLPP2, PHYHD1, PHYHIPL, PI4K2A, PI4KAP2, PIAS1, PIGT, PIP4K2A, PIP5K1A, PIRT, PITPNM3, PKD1L2, PKN1,
PKP4, PLAAT3, PLCD1, PLCD3, PLD6, PLEKHA5, PLEKHB1, PLEKHH1, PLPPR4, PLS3, PLXNA4, PLXNB3, PMS2, PNMA5, PNPLA8, PORCN, PPFIA2, PPIH, PPIL2, PPIL4, PPM1F, PPM1K, PPME1, PPP1R18, PPP1R9B,
PPP2R5A, PPP2R5C, PPP3CA, PPP4R3B, PRAF2, PRAG1, PRDM10, PREX1, PRICKLE4, PRKAR1B, PRKCB, PRKCD, PRKCG, PRKCZ, PRMT6, PRMT9, PRPF40A, PRRG1, PSD2, PSD4, PSMD9, PTER, PTGS1, PTK2B, PTPDC1,
PTPN5, PTPN7, PTPRR, PUM1, PWWP3B, PYCR3, QTRT1, R3HDM1, RAB14, RAB18, RAB24, RAB26, RAB27B, RAB40B, RAB6B, RAD52, RAN, RANBP10, RANBP2, RAP1B, RAP2A, RAPGEF4, RASGRF2, RASGRP1, RASGRP2,
RASSF8, RBBP6, RBM24, RBM25, RBM26, RDX, RFC5, RGL2, RGPD8, RGS18, RGS3, RGS4, RHOB, RHOBTB3, RHOT1, RHPN2, RIC3, RICTOR, RIPOR1, RMDN3, RNASEK, RNF111, RNF13, RNF170, RNF20,
RNF207, RNF208, RNPS1, RPE65, RPF1, RPH3A, RPL28, RPN1, RPRD1B, RPS6KC1, RRAGD, RRM2B, RRN3, RSKR, RSPO3, RTP5, RUFY2, RXRA, RYR2, SAMD9L, SARAF, SASS6, SATB1, SCAMP5, SCN3B,
SCNN1D, SCRN1, SDCCAG8, SDHC, SEC22C, SEC23A, SEC31A, SEL1L3, SEMA4F, SEMA5B, SEPTIN2, SEPTIN3, SEPTIN4, SERPINA3, SERPINE2, SESN2, SETD2, SETD3, SETDB2, SETX, SGIP1, SGK1, SGSM3, SH3D19, SH3TC2,
SHANK1, SHISA5, SHOC2, SIAE, SIAH3, SIRT5, SKAP2, SKIDA1, SLC13A3, SLC16A12, SLC16A3, SLC17A7, SLC1A4, SLC22A15, SLC25A23, SLC25A29, SLC26A4, SLC2A3, SLC30A3, SLC30A8, SLC35E3, SLC35F3, SLC37A3, SLC39A14, SLC3A1,
SLC43A2, SLC4A10, SLC4A2, SLC4A3, SLC4A8, SLC60A1, SLC6A17, SLC6A7, SLC6A8, SLC7A10, SLC7A8, SLC9D1, SLCO1C1, SLCO2B1, SLCO4A1, SLF1, SLITRK1, SLITRK3, SMARCE1, SMC6, SMIM8, SMN1, SMN2, SMOX, SNAP25,
SNN, SNRPF, SNRPG, SNTG1, SOD2, SORD, SPAG16, SPHKAP, SPIDR, SPIN1, SPOCK1, SPOCK2, SRD5A1, SRPRA, STIM2, STK25, STKLD1, STMN4, STOX1, STRIP1, STT3A, STUM, STXBP6, STYK1, SUCLG2,
SULT1A1, SULT4A1, SUMO1, SUSD1, SVOP, SYBU, SYNDIG1, SYNGAP1, SYNPR, SYP, SYT1, SYT11, SYT3, SYVN1, TACO1, TAFA1, TAFA2, TAMM41, TAX1BP1, TBC1D1, TBC1D2, TBCEL, TCAIM, TCF4, TDRD7,
TENM2, TEPSIN, TESPA1, TFE3, TGFB1I1, THRA, THY1, TIGD6, TIMM44, TIMM9, TLE5, TLK1, TLR4, TMED10, TMEFF1, TMEM108, TMEM128, TMEM130, TMEM132C, TMEM132D, TMEM144, TMEM214, TMEM220, TMEM223, TMEM255A,
TMEM273, TMEM41B, TMEM47, TMIE, TMTC1, TMTC3, TMX1, TNFAIP1, TNK2, TNRC6B, TNS3, TOR1A, TP53BP2, TPD52, TPGS2, TPK1, TPM1, TPRG1L, TRAF5, TRAFD1, TRMT10B, TRPM3, TSC2, TSPYL2, TSSK1B,
TTC8, TTYH2, TVP23A, TYW1, TYW1B, UBA6, UBAP1, UBE2E1, UBE2J2, UBE2W, UBP1, UBQLN2, UCK1, UGT2A1, UNC5B, UPRT, USP12, USP16, USP34, USP43, USP54, VAMP7, VEZT, VPS37C, VPS45,
VPS8, VWA8, WDR36, WEE1, WFS1, WSB2, WTAP, WWC3, WWTR1, XPC, XPO1, YAF2, YIPF1, YWHAZ, ZBTB18, ZBTB33, ZC3H12B, ZC3H6, ZCCHC9, ZDBF2, ZDHHC8, ZDHHC9, ZFP62, ZFP82, ZFP90,
ZMIZ2, ZMYND11, ZMYND8, ZNF133, ZNF138, ZNF180, ZNF2, ZNF211, ZNF212, ZNF23, ZNF25, ZNF322, ZNF329, ZNF346, ZNF354B, ZNF41, ZNF48, ZNF506, ZNF540, ZNF569, ZNF600, ZNF611, ZNF618, ZNF620, ZNF649,
ZNF662, ZNF664, ZNF708, ZNF710, ZNF826P, ZNF839, ZSCAN18

Set: cerebral lobe
The well defined areas of the cerebral cortex, demarcated by fissures, sulci, and arbitrary lines, including the frontal, temporal, parietal, and occipital lobes. (BRENDA Tissue and Enzyme Source Ontology, BTO_0000445)
